Organism: Mus musculus (genes given as human orthologs)
Source: Harmonizome dataset MPO Gene-Phenotype Associations
Set type: phenotype
Association: gene-phenotype associations from phenotyping studies of knockout mice
Measurement: association by various assays depending on phenotype

Genes (17):
BMP5, CACNA1S, COL12A1, COL1A1, EBF2, EGR2, IGFALS, IL6ST, IRAK3, KLF10, LGI4, LRP5, P2RX7, PHEX, PTPN2, RUNX2, TBX15

Set: decreased diameter of long bones
Link: http://www.informatics.jax.org/searches/Phat.cgi?id=MP:0008150
